nicotine hypersensitive WBPhenotype:0001202
Caenorhabditis elegans, WormEnrichr library Phenotypes WormBase 2018

Set type: genes associated with a phenotype

Genes (53):
ant-1.1 vit-6 K01D12.7 lotr-1 tax-6 srr-10 unc-87 dbl-1 best-24 cdc-48.1 kin-20 catp-6 hpa-2 mltn-5 ant-1.3 Y48G1C.8 patr-1 mca-3 let-2 snpc-4 ifa-1 F33E11.3 ptr-14 ssl-1 tufm-1
mca-2 mlt-11 pgp-12 eat-6 K01D12.15 F44E5.1 T04F3.1 hsp-3 T20B12.3 sra-3 bus-8 mltn-3 bus-8A glr-9 appg-1 sma-6 cpsf-1 mltn-4 col-51 exc-12 tnt-2 ccr-4 unc-89 met-1 C05C9.1
mup-2 wrm-1 ribo-1
